GO term: positive regulation of mitotic actomyosin contractile ring contraction
Species: Candida parapsilosis CDC317
Database: Gene Ontology annotations
Description: Any process that activates or increases the frequency, rate or extent of mitotic actomyosin contractile ring contraction.
Identifier: GO:1903473
Synonyms: positive regulation of contractile ring contraction involved in cell cycle cytokinesis involved in mitotic cell cycle; positive regulation of cytokinesis, actomyosin ring contraction involved in mitotic cell cycle; positive regulation of mitotic actomyosin contractile ring constriction; up regulation of contractile ring contraction involved in cell cycle cytokinesis involved in mitotic cell cycle; up regulation of cytokinesis, actomyosin ring contraction involved in mitotic cell cycle; up regulation of mitotic actomyosin contractile ring contraction
Parent terms: is a positive regulation of cytoskeleton organization; is a positive regulation of mitotic cytokinetic process; is a regulation of mitotic actomyosin contractile ring contraction
Regulates: positively regulates mitotic actomyosin contractile ring contraction
Aspect: biological process
Evidence codes: IEA electronic annotation

Genes annotated directly (3):
- CMP1 (calcineurin catalytic subunit A): acts upstream of or within, IEA
- DBF2 (serine/threonine-protein kinase): acts upstream of or within, IEA
- MOB1 (Mob1p): acts upstream of or within, IEA
